Set: widely
Species: Homo sapiens
Database: Harmonizome dataset GeneRIF Biological Term Annotations
Set type: biological term
Association: gene-biological term associations from literature-supported statements describing functions of genes
Measurement: association by literature curation

Genes (247):
GNB4 CDKN1A CREB3L2 SLC22A12 PDE5A MATN2 ETFDH IL23R BOLA3 RBFOX3 G6PC1 PDIA2 SMAD2 VEGFA ALK MSMB CXCL12 IRAK4 S100B TMED10 CRISP3 IL7R PTPN20 PON1 MICB
PPP1R26 RUNX1T1 EIF4E BACE1 ZNF468 NFKB1 MYC KRT14 POT1 AR TNFRSF13C MRPL37 KDM3A STYK1 RUNX1 PTPRC MICA L1CAM SERPINC1 EVA1A SLC25A33 CDH1 FOXP3 ACE BLOC1S2
RPGR CXCR4 GDPD5 GREM1 SLC51A CASR HGF AMZ2 WT1 PDLIM1 CDK5RAP3 CRP IDO1 PROCR SAMD4B PROM1 CYP2D6 HIF1AN ADM NPY TP63 LEP GHRL KCTD11 GAD1
CACNA1F PDE4A CD36 UBE2Z TARDBP MAPT PROM2 SMUG1 SLC10A7 LEPR CDKN1C CFH GP1BA LGALS3 PIWIL2 EGFR MAD1L1 GNL3 COL13A1 TP53 CD99 GLUD2 MITF SAMD11 KMT2A
HMBOX1 NR5A1 ESR1 LMNA ACKR3 MUC5AC SPP1 MID1 CALCRL TIMP1 ANO7 CDKN1B GSK3A DNM1L ULBP2 ALB REEP1 KDM5B FTO TRIM25 KRT5 PDE11A DBNDD1 SOD1 RBP1
CDC25C MYO15A HTT DDX53 TGFB2 SCN5A CSNK2B PLAT PAK4 SLC6A4 SNCB ROBO1 PELP1 ERBIN KEAP1 ADGRB1 BOLA1 RAMP3 KCNQ1 TIA1 SERPINI1 TRIM32 ETV6 ARFGEF2 ACADVL
NOS3 RXRB PDPN PLEK2 SLIT3 TNFSF13B UBTF FMR1 MS4A1 SLC12A1 GNRH2 ATP2A3 RYR3 TRPV1 AGO1 SLC2A13 SLC39A9 NKRF TYMS LHFPL1 SERPINE1 KIAA0319 RBBP9 HNF1A SKIC3
ERO1A FLT3 DRD4 BIRC5 SLIT2 SNCA OXSR1 PLA2G6 IAPP KRAS CCR7 PTGS1 PLEKHB1 AICDA MIR150 JUN SLC51B XPA SRA1 GPRC6A IGF2 TMEM102 RAMP2 NR3C1 ABCB6
TEK BSG LCN2 NR5A2 TNFRSF10B SLC44A2 TRIM5 IRF4 PDE9A TNF CTHRC1 UNG TACR1 CD52 COL17A1 SYNE2 GPR61 KPNA4 PRKCD SLC12A5 RHOC PHF6 CYP7B1 FGF2 LRRK2
IL17RA RAB43 KPNA1 MET HIF1A BRI3BP ZFP42 TMEM9 LIN28A TP73 PTPN11 NPSR1 SCNN1D AVP NOG IL17A SUGT1 PRSS3 AMZ1 GPT CAMKK1 P2RX7
